# ZNF101 (zinc finger protein 101)

Organism: Homo sapiens
Source: TFLink, small- and large-scale evidence

Targets (398):
VPS13B, RGS5, FRA10AC1, ACER3, CLPP, ZNF175, ZSCAN30, SH2B3, FXYD3, TGS1, EIF2S1, INTS12, RTEL1, TMEM98, BNIP1, VIRMA, TTC1, THG1L, VPS33A, USO1, ZNF92, KBTBD4, TIMM23, SRFBP1, PIH1D2,
CUEDC2, NSA2, NR2C2, GTF3C5, HEBP2, WWP2, EMB, MLEC, COPS7A, PAQR4, C1orf87, GALNTL5, TMEM101, ITGB3BP, PTK2B, FOXL1, TZMP1, MAP4K5, DLAT, CCDC28A-AS1, ARHGEF12, QSER1, SUPV3L1, EFCAB7, DYNC2I2,
SLCO5A1, ZNF646, PPP1R2, WDPCP, RFTN1, DNAJB12, AFF4, MPZL3, DHRS12, VTA1, NPAT, TXNL1, PHAF1, NAPSA, SEC62, NFYC, MSH3, BRPF1, ISLR2, EEF1B2, PLA2G15, FOXJ3, LTK, AARS2, H2AC12,
FMN2, PTPN2, ZNF133, TMCO1, ZNF747, HACD2, CACYBP, POLR3C, MB, SOWAHA, C19orf48P, PEX16, TIMM23B, ALG10, ANGEL1, PNPT1, CCDC59, MTFR2, FAM117A, DHFR, KRT75, FBXO8, NEURL4, B3GALT6, ARPC1A,
ZCCHC4, SLC9A1, STX4, CDKAL1, SPMIP10, XKR6, NUF2, PKMYT1, DNAI4, ZNF704, NDUFS1, TNPO3, SAMTOR, SNAP25, NUDCD3, ZNF570, KRT8, SMG8, ZNF444, REPS1, PFDN1, CENPL, RND1, TYMS, ABHD13,
C1orf174, CYTH2, FRMD7, ACACA, DHTKD1, MROH8, THAP1, CPEB4, RPL13A, BIVM, RNH1, SLC25A28, JAGN1, MRPL44, PES1, METTL25, TRPM6, NFKBIB, LAMA4, SYCE2, CGRRF1, RFC1, PIGO, YJU2, CTNNB1,
CACNB2, BORCS6, CDK5RAP2, SSBP1, PEX26, MTO1, SIRT2, DYNLL1, LRIF1, CD160, RPIA, OGFRL1, MAPK14, BLOC1S1, RBM28, NCKAP1L, ADA, GLG1, EVA1C, RBM22, EIF2D, GBA1, MICOS13, HAPLN2, INO80B,
STK10, H4C1, INO80C, MIX23, ALKBH3, MKRN2, UFD1, PAFAH2, VPS72, GAPDH, AIDA, TM9SF4, CLDN23, TRIM35, WDR62, LIG4, GABPB2, GXYLT2, NDUFS3, AP1S3, GPS2, NUS1, WDR7, UBE2Q1, SEPHS1,
CSTF3, EXOSC2, CMSS1, NDUFV1, RPL26, NDUFS7, PRKAA1, AAAS, LSM2, CEP44, RORA, ATP6V1D, TNFRSF10B, PLXDC1, COPS3, LSG1, R3HDM2, AP1G1, RNF115, LAMP1, SMARCAD1, PMM1, DNAJC19, IQSEC1, NUDT5,
AURKB, RUSF1, NEMF, BET1, CDC42SE1, PIN4, GIT2, TMEM94, SMARCC2, DRC4, CSTF2T, GLI3, CWC25, POGLUT2, ABHD17A, CCDC28A, B4GAT1, PHF13, INTS2, PRR14, LIPA, NLE1, NPAS4, ALDOA, CXXC1,
BRF2, ARHGAP1, LUZP1, MSTO1, TLCD3B, NELFE, SLC6A1, ZBTB26, BROX, LATS1, CCDC107, DRC2, TOMM7, DOCK7, METTL15, GSTCD, PPP1R12B, SGO1, KRR1, MDH1, PLEKHG2, RBSN, TNPO1, ZNF569, RTEL1-TNFRSF6B,
ZNF790, SDC4, TGFB1, ATAD3A, TSEN15, ARRDC3, PSMD11, CDC123, NICN1, PIK3R1, ALG1, FNTA, ZNF668, ZNF688, DIAPH1, CCDC124, USPL1, EXD2, RPS16, TRAM1, COQ10A, SNRPD1, DDX59, RPN2, ZNF408,
GGA1, SCN3B, TTLL13, MED29, LRP12, BTRC, ESPN, EIF4A2, IGSF21, RAD52, CCDC6, UTP4, TMEM79, MRPL42, CDK4, ZNF101, RPL36, COG2, DPP9, GFPT2, STAT6, GNB2, INO80B-WBP1, ING1, TSFM,
SLFN12, PARG, SMG7, SUPT5H, CD274, DAZAP2, PLP2, NOL6, HMGB1, TRIM15, KAT8, FCHO2, RPL38, MED21, SCAF8, SLC35D1, TYK2, TOMM22, ZNF608, STMN3, HSD11B1L, AGMAT, SCAMP5, CNEP1R1, CDC45,
TMEM68, NAGPA, SAR1B, SMARCE1, CEP162, FES, WNT8A, ZNF30, GDI2, SNRPD3, MTFMT, LEO1, MRPS23, CDK11A, FBXW8, CEACAM21, MLST8, MARS1, ZNF675, SPATS2L, KATNB1, RIC8B, NKAPD1, DARS2, NANOGNB,
SDF4, HSPA4, GFM2, SKIDA1, TNFRSF12A, ITGA7, ANGPTL6, PSMB6, GUCD1, PAF1, PSMB5, WASHC2C, SMG5, RNF185, SF3A3, PSMB3, MRPL39, ZDHHC2, DUS2, WDR70, KAT7, SKIC2, CCNL1
